# Adult Hepatocellular Carcinoma

Organism: Homo sapiens
Source: Enrichr library DisGeNET
Set type: genes associated with a disease
Resource: https://www.disgenet.org

Genes (96):
- CCNE1 (cyclin E1)
- XDH (xanthine dehydrogenase)
- SRSF1 (serine and arginine rich splicing factor 1)
- IQGAP2 (IQ motif containing GTPase activating protein 2)
- VAV1 (vav guanine nucleotide exchange factor 1)
- COL18A1 (collagen type XVIII alpha 1 chain)
- ABCA1 (ATP binding cassette subfamily A member 1)
- IL10 (interleukin 10)
- PDGFRL (platelet derived growth factor receptor like)
- APRT (adenine phosphoribosyltransferase)
- EP300 (EP300 lysine acetyltransferase)
- DNMT3A (DNA methyltransferase 3 alpha)
- CDK1 (cyclin dependent kinase 1)
- PLAU (plasminogen activator, urokinase)
- ING3 (inhibitor of growth family member 3)
- ABCB1 (ATP binding cassette subfamily B member 1)
- CARM1 (coactivator associated arginine methyltransferase 1)
- SRF (serum response factor)
- ALDOC (aldolase, fructose-bisphosphate C)
- HNF4A (hepatocyte nuclear factor 4 alpha)
- TXNIP (thioredoxin interacting protein)
- G6PD (glucose-6-phosphate dehydrogenase)
- MECP2 (methyl-CpG binding protein 2)
- SKP2 (S-phase kinase associated protein 2)
- CTNNB1 (catenin beta 1)
- MET (MET proto-oncogene, receptor tyrosine kinase)
- GMPS (guanosine monophosphate synthase)
- UACA (uveal autoantigen with coiled-coil domains and ankyrin repeats)
- MT-CO1 (mitochondrially encoded cytochrome c oxidase I)
- TSC2 (TSC complex subunit 2)
- EGF (epidermal growth factor)
- APC (APC regulator of Wnt signaling pathway)
- PPAT (phosphoribosyl pyrophosphate amidotransferase)
- DNMT3B (DNA methyltransferase 3 beta)
- NR1H4 (nuclear receptor subfamily 1 group H member 4)
- PPP1R9A (protein phosphatase 1 regulatory subunit 9A)
- HNRNPD (heterogeneous nuclear ribonucleoprotein D)
- RGN (regucalcin)
- MT-ND5 (mitochondrially encoded NADH dehydrogenase 5)
- IL6ST (interleukin 6 cytokine family signal transducer)
- NFE2L1 (NFE2 like bZIP transcription factor 1)
- SAV1 (salvador family WW domain containing protein 1)
- CDKN2A (cyclin dependent kinase inhibitor 2A)
- CAD (carbamoyl-phosphate synthetase 2, aspartate transcarbamylase, and dihydroorotase)
- HIF1A (hypoxia inducible factor 1 subunit alpha)
- FOXP1 (forkhead box P1)
- FTH1 (ferritin heavy chain 1)
- TGFBR2 (transforming growth factor beta receptor 2)
- CAPN3 (calpain 3)
- SMAD4 (SMAD family member 4)
- CASP8 (caspase 8)
- HPRT1 (hypoxanthine phosphoribosyltransferase 1)
- TEK (TEK receptor tyrosine kinase)
- C3 (complement C3)
- ABCB4 (ATP binding cassette subfamily B member 4)
- AXIN1 (axin 1)
- HULC (hepatocellular carcinoma up-regulated long non-coding RNA)
- TGFA (transforming growth factor alpha)
- CADM1 (cell adhesion molecule 1)
- TP53 (tumor protein p53)
- MCM9 (minichromosome maintenance 9 homologous recombination repair factor)
- AKT2 (AKT serine/threonine kinase 2)
- MTHFD2 (methylenetetrahydrofolate dehydrogenase (NADP+ dependent) 2, methenyltetrahydrofolate cyclohydrolase)
- PTEN (phosphatase and tensin homolog)
- A2M (alpha-2-macroglobulin)
- SHC1 (SHC adaptor protein 1)
- FHIT (fragile histidine triad diadenosine triphosphatase)
- HNRNPA2B1 (heterogeneous nuclear ribonucleoprotein A2/B1)
- ASNS (asparagine synthetase (glutamine-hydrolyzing))
- CDH1 (cadherin 1)
- IGF2 (insulin like growth factor 2)
- TERT (telomerase reverse transcriptase)
- FOXM1 (forkhead box M1)
- ABCC3 (ATP binding cassette subfamily C member 3)
- PTK2 (protein tyrosine kinase 2)
- PIK3CA (phosphatidylinositol-4,5-bisphosphate 3-kinase catalytic subunit alpha)
- TFRC (transferrin receptor)
- CTSL (cathepsin L)
- PTGS2 (prostaglandin-endoperoxide synthase 2)
- LPAR1 (lysophosphatidic acid receptor 1)
- SMAD2 (SMAD family member 2)
- DNMT1 (DNA methyltransferase 1)
- CSK (C-terminal Src kinase)
- GC (GC vitamin D binding protein)
- CTSB (cathepsin B)
- CDKN1A (cyclin dependent kinase inhibitor 1A)
- AKR1B1 (aldo-keto reductase family 1 member B)
- F2 (coagulation factor II, thrombin)
- GNMT (glycine N-methyltransferase)
- KRAS (KRas proto-oncogene, GTPase)
- TSC1 (TSC complex subunit 1)
- ENG (endoglin)
- PFAS (phosphoribosylformylglycinamidine synthase)
- GJB2 (gap junction protein beta 2)
- MYC (MYC proto-oncogene, bHLH transcription factor)
- PCNA (proliferating cell nuclear antigen)
